Relations of Homo sapiens DGCR2 in curated interaction databases, through Pathway Commons

DGCR2 interacts with ABHD18 (BioGRID) [PMID 33961781]; ACSL3 (BioGRID) [PMID 33961781]; ADAM30 (BioGRID) [PMID 33961781]; ADAM33 (IntAct/BioGRID) [PMID 28514442, 33961781]; ARFGEF1 (BioGRID) [PMID 33961781]; ARV1 (BioGRID) [PMID 33961781]; ASCC2 (BioGRID) [PMID 33961781]; ASCC3 (BioGRID) [PMID 33961781]; ASIC4 (BioGRID) [PMID 33961781]; ATP12A (BioGRID) [PMID 33961781]; ATP2B2 (BioGRID) [PMID 33961781]; ATP2B3 (BioGRID) [PMID 33961781]; ATP2B4 (BioGRID) [PMID 33961781]; ATP5MC3 (BioGRID) [PMID 33961781]; ATP8B2 (BioGRID) [PMID 33961781]; ATP9A (BioGRID) [PMID 33961781]; BRICD5 (BioGRID) [PMID 33961781]; BTNL2 (BioGRID) [PMID 33961781]; C19orf25 (BioGRID) [PMID 33961781]; CANX (BioGRID) [PMID 35271311]; CCDC85C (BioGRID) [PMID 33961781]; CELA2B (BioGRID) [PMID 33961781]; CENPH (BioGRID) [PMID 33961781]; CERK (BioGRID) [PMID 33961781]; CFC1 (BioGRID) [PMID 33961781].
DGCR2 interacts with CHPT1 (BioGRID) [PMID 33961781]; CLEC2B (BioGRID) [PMID 33961781]; CNOT11 (BioGRID) [PMID 33961781]; CST11 (BioGRID) [PMID 33961781]; DDIT3 (IntAct/BioGRID) [PMID 21988832]; DDRGK1 (BioGRID) [PMID 32807901]; DDX28 (BioGRID) [PMID 33961781]; DEPDC1 (BioGRID) [PMID 33961781]; DEPDC1B (BioGRID) [PMID 33961781]; DNAJA3 (BioGRID) [PMID 33957083]; DNAJB14 (BioGRID) [PMID 33957083]; DNAJB9 (BioGRID) [PMID 33961781]; DNAJC11 (BioGRID) [PMID 33957083]; DNAJC18 (BioGRID) [PMID 33961781]; DNAJC19 (BioGRID) [PMID 33957083]; DNAJC2 (BioGRID) [PMID 35271311]; DNAJC5B (BioGRID) [PMID 33957083]; DNASE1L1 (BioGRID) [PMID 33961781]; DOCK4 (BioGRID) [PMID 33961781]; DSTYK (BioGRID) [PMID 33961781]; DYM (BioGRID) [PMID 33961781]; ECEL1 (BioGRID) [PMID 33961781]; EGFL7 (BioGRID) [PMID 33961781]; ELMO2 (BioGRID) [PMID 33961781]; FAM168A (BioGRID) [PMID 33961781].
DGCR2 interacts with GML (BioGRID) [PMID 33961781]; GNL3L (BioGRID) [PMID 33961781]; GORASP1 (BioGRID) [PMID 33961781]; GTPBP6 (BioGRID) [PMID 33961781]; HBA1 (BioGRID) [PMID 33961781]; HBA2 (BioGRID) [PMID 33961781]; HEATR1 (BioGRID) [PMID 33961781]; HECW2 (BioGRID) [PMID 33961781]; HLA-DRB1 (BioGRID) [PMID 33961781]; HLA-DRB3 (BioGRID) [PMID 33961781]; HLA-DRB5 (BioGRID) [PMID 33961781]; HLA-G (BioGRID) [PMID 33961781]; HMGCR (BioGRID) [PMID 33961781]; HNRNPD (BioGRID) [PMID 15231747]; HOXD13 (BioGRID) [PMID 33961781]; HTR3C (BioGRID) [PMID 26186194]; HYCC1 (BioGRID) [PMID 33961781]; IFRD1 (BioGRID) [PMID 33961781]; IL9R (BioGRID) [PMID 26186194]; INTS1 (BioGRID) [PMID 33961781]; INTS7 (BioGRID) [PMID 33961781]; IQCB1 (BioGRID) [PMID 33961781]; ITM2C (BioGRID) [PMID 33961781]; KIAA1586 (BioGRID) [PMID 33961781]; KIDINS220 (BioGRID) [PMID 33961781].
DGCR2 interacts with KIF7 (BioGRID) [PMID 33961781]; KIRREL1 (BioGRID) [PMID 33961781]; KLRC1 (BioGRID) [PMID 33961781]; KLRD1 (BioGRID) [PMID 33961781]; LAPTM4B (BioGRID) [PMID 33961781]; LEMD2 (BioGRID) [PMID 33961781]; LEMD3 (BioGRID) [PMID 33961781]; LIPG (BioGRID) [PMID 33961781]; LMBR1 (BioGRID) [PMID 33961781]; LRPPRC (BioGRID) [PMID 33961781]; LTN1 (BioGRID) [PMID 33961781]; LYPD4 (BioGRID) [PMID 33961781]; LYZL1 (BioGRID) [PMID 33961781]; LYZL2 (BioGRID) [PMID 33961781]; MACO1 (BioGRID) [PMID 33961781]; MDN1 (BioGRID) [PMID 33961781]; MIPEP (BioGRID) [PMID 33961781]; MUL1 (BioGRID) [PMID 33961781]; MYO19 (BioGRID) [PMID 33961781]; MZT2B (BioGRID) [PMID 33961781]; NAAA (BioGRID) [PMID 33961781]; NCAPD3 (BioGRID) [PMID 33961781]; NCAPG2 (BioGRID) [PMID 33961781]; NCAPH2 (BioGRID) [PMID 33961781]; NCR3 (BioGRID) [PMID 33961781].
DGCR2 interacts with NDFIP2 (BioGRID) [PMID 33961781]; NEDD4 (BioGRID) [PMID 33961781]; NEDD4L (BioGRID) [PMID 33961781]; NF1 (BioGRID) [PMID 33961781]; NLRX1 (BioGRID) [PMID 33961781]; NOP9 (BioGRID) [PMID 33961781]; OGFOD3 (BioGRID) [PMID 33961781]; OSBPL8 (BioGRID) [PMID 33961781]; P2RX2 (BioGRID) [PMID 33961781]; PDS5B (BioGRID) [PMID 33961781]; PI4KA (BioGRID) [PMID 33961781]; PIGA (BioGRID) [PMID 33961781]; PLD6 (BioGRID) [PMID 33961781]; POM121 (BioGRID) [PMID 33961781]; POM121C (BioGRID) [PMID 33961781]; PPP2R5D (BioGRID) [PMID 33961781]; PRKDC (BioGRID) [PMID 33961781]; PSCA (BioGRID) [PMID 33961781]; PTPRK (BioGRID) [PMID 26186194]; RBM14 (BioGRID) [PMID 33961781]; RGPD2 (BioGRID) [PMID 33961781]; RHOBTB3 (BioGRID) [PMID 33961781]; RINT1 (BioGRID) [PMID 33961781]; RPS27A (BioGRID) [PMID 33961781]; RPS6KA1 (IntAct/BioGRID) [PMID 31980649].
DGCR2 interacts with RPS6KA2 (BioGRID) [PMID 33961781]; RPS6KA3 (BioGRID) [PMID 33961781]; SAV1 (BioGRID) [PMID 33961781]; SC5D (BioGRID) [PMID 33961781]; SDF2L1 (BioGRID) [PMID 33961781]; SFTPC (BioGRID) [PMID 33961781]; SGPL1 (BioGRID) [PMID 33961781]; SIRPD (BioGRID) [PMID 33961781]; SLC25A16 (BioGRID) [PMID 33961781]; SLC26A2 (BioGRID) [PMID 33961781]; SLC39A10 (BioGRID) [PMID 33961781]; SLC39A6 (BioGRID) [PMID 33961781]; SLC9A1 (BioGRID) [PMID 33961781]; SLIRP (BioGRID) [PMID 33961781]; SMAD1 (BioGRID) [PMID 33961781]; SMAD5 (BioGRID) [PMID 33961781]; SMURF2 (IntAct/BioGRID/HPRD) [PMID 15231748]; SPPL3 (BioGRID) [PMID 33961781]; SPTLC2 (BioGRID) [PMID 33961781]; ST3GAL2 (BioGRID) [PMID 33961781]; STXBP4 (BioGRID) [PMID 33961781]; TAMM41 (BioGRID) [PMID 33961781]; TBC1D15 (BioGRID) [PMID 33961781]; TBRG4 (BioGRID) [PMID 33961781]; TGOLN2 (BioGRID) [PMID 35696571].
DGCR2 interacts with TIGD5 (BioGRID) [PMID 33961781]; TIMELESS (BioGRID) [PMID 33961781]; TIMP3 (BioGRID) [PMID 33961781]; TMEM106A (BioGRID) [PMID 33961781]; TOP3B (BioGRID) [PMID 35748872]; TPCN1 (BioGRID) [PMID 33961781]; TRAPPC12 (BioGRID) [PMID 33961781]; TSC2 (BioGRID) [PMID 33961781]; TTC7B (BioGRID) [PMID 33961781]; TTYH3 (BioGRID) [PMID 33961781]; TUBGCP3 (BioGRID) [PMID 33961781]; TYK2 (BioGRID) [PMID 33961781]; UBA52 (BioGRID) [PMID 33961781]; UBB (BioGRID) [PMID 33961781]; UBC (BioGRID) [PMID 33961781]; UGT1A7 (BioGRID) [PMID 33961781]; UPK2 (BioGRID) [PMID 33961781]; URB2 (BioGRID) [PMID 33961781]; UTP15 (BioGRID) [PMID 33961781]; UTP20 (BioGRID) [PMID 33961781]; VEGFB (BioGRID) [PMID 33961781]; WASHC4 (BioGRID) [PMID 33961781]; WWOX (BioGRID) [PMID 33961781]; WWP1 (BioGRID) [PMID 33961781]; WWP2 (BioGRID) [PMID 26186194, 31048545, 33961781].
DGCR2 interacts with XPO5 (BioGRID) [PMID 33961781]; XPR1 (BioGRID) [PMID 33961781]; YAP1 (BioGRID) [PMID 33961781]; ZACN (BioGRID) [PMID 26186194]; ZDHHC13 (BioGRID) [PMID 33961781]; ZDHHC17 (BioGRID) [PMID 33961781]; ZFP36L2 (BioGRID) [PMID 29449217]; ZW10 (BioGRID) [PMID 33961781].